NSMCE2
Homo sapiens, miEAA, NPInter mature

microRNAs (4):
- hsa-miR-132-3p
- hsa-miR-493-5p
- hsa-miR-874-3p
- hsa-miR-9-5p
